# U2SURP

Organism: Homo sapiens
Source: miEAA, miRTarBase mature

microRNAs (43):
- hsa-miR-106a-5p
- hsa-miR-106b-5p
- hsa-miR-142-3p
- hsa-miR-142-5p
- hsa-miR-15a-5p
- hsa-miR-15b-5p
- hsa-miR-16-5p
- hsa-miR-17-5p
- hsa-miR-185-3p
- hsa-miR-195-5p
- hsa-miR-20a-5p
- hsa-miR-20b-5p
- hsa-miR-27a-5p
- hsa-miR-29c-3p
- hsa-miR-3065-5p
- hsa-miR-3156-5p
- hsa-miR-340-5p
- hsa-miR-34a-5p
- hsa-miR-3529-3p
- hsa-miR-3609
- hsa-miR-361-5p
- hsa-miR-4283
- hsa-miR-4489
- hsa-miR-4709-5p
- hsa-miR-4711-5p
- hsa-miR-4796-3p
- hsa-miR-5003-5p
- hsa-miR-519a-3p
- hsa-miR-519b-3p
- hsa-miR-519c-3p
- hsa-miR-519d-3p
- hsa-miR-526b-3p
- hsa-miR-548ac
- hsa-miR-548ah-5p
- hsa-miR-548bb-3p
- hsa-miR-548d-3p
- hsa-miR-548e-5p
- hsa-miR-548h-3p
- hsa-miR-548z
- hsa-miR-5590-3p
- hsa-miR-7112-3p
- hsa-miR-7161-3p
- hsa-miR-93-5p
